Organism: Caenorhabditis elegans
Source: WormBase development annotations

Genes expressed at this stage: WBPaper00040986 (56):
alr-1, ama-1, attf-4, C25D7.10, C50F7.5, cdc-5L, ceh-16, ceh-21, ceh-41, ceh-43, ceh-6, cep-1, cnd-1, dhhc-10, die-1, dsl-1, egl-27, egl-5, elt-1, elt-6, eor-1, F21D5.9, fkh-4, gadr-1, ges-1,
glp-1, lin-26, lin-39, lsy-27, mab-5, madf-10, mnm-2, moe-3, myrf-2, nfyb-1, nhr-171, nhr-23, nhr-25, nhr-49, nhr-68, nhr-69, pal-1, pgp-3, pha-4, R144.3, rad-54.L2, rbm-26, saeg-2, sdz-28, sup-37,
swsn-7, tbx-8, tps-2, ttx-3, unc-130, zip-8

Life stage: 466 min post first-cleavage Ce
The time period encompassing the 466th minute post first cleavage at 20 Centigrade with respect to Sulston's lineage tree.
Identifier: WBls:0000577
Parent terms: is a occurrent; is a C. elegans life stage occurring during 2-fold embryo; part of 2-fold embryo Ce
